GO term: positive regulation of G1/S transition of mitotic cell cycle
Species: Candida parapsilosis CDC317
Database: Gene Ontology annotations
Description: Any signaling pathway that increases or activates a cell cycle cyclin-dependent protein kinase to modulate the switch from G1 phase to S phase of the mitotic cell cycle.
Identifier: GO:1900087
Synonyms: up regulation of G1/S transition of mitotic cell cycle; up-regulation of G1/S transition of mitotic cell cycle; upregulation of G1/S transition of mitotic cell cycle
Parent terms: is a positive regulation of mitotic cell cycle phase transition; is a positive regulation of cell cycle G1/S phase transition; is a regulation of G1/S transition of mitotic cell cycle
Regulates: positively regulates G1/S transition of mitotic cell cycle
Child terms with annotated genes: traversing start control point of mitotic cell cycle (1)
Aspect: biological process
Evidence codes: IEA electronic annotation

Genes annotated directly (1):
- TOR1 (phosphatidylinositol kinase-related protein kinase): acts upstream of or within, IEA

Further genes annotated to more specific terms (1):
PHO85
